Menometrorrhagia
Homo sapiens, Human Phenotype Ontology gene annotations

Prolonged/excessive menses and bleeding at irregular intervals.

Identifier: HP:0400008
Parent terms: is a Abnormality of the menstrual cycle

Genes with this phenotype in their diseases (5):
- FGA (fibrinogen alpha chain): Familial afibrinogenemia (ORPHA:98880, very frequent)
- FGB (fibrinogen beta chain): Familial afibrinogenemia (ORPHA:98880, very frequent)
- FGG (fibrinogen gamma chain): Familial afibrinogenemia (ORPHA:98880, very frequent)
- ITGA2B (integrin subunit alpha 2b): Glanzmann thrombasthenia (ORPHA:849, occasional)
- ITGB3 (integrin subunit beta 3): Glanzmann thrombasthenia (ORPHA:849, occasional)
